anterior segment dysgenesis 7
Drosophila melanogaster, Alliance of Genome Resources disease annotations

An anterior segment dysgenesis that has material basis in homozygous or compound heterozygous mutation in the PXDN gene on chromosome 2p25.

Identifier: DOID:0080612
Synonyms: ASGD7; COPOA; sclerocornea with other ocular anomalies
Parent terms: is a autosomal recessive disease; is a anterior segment dysgenesis
Evidence codes: IEA electronic annotation

Associated genes (1):
- Pxn (Peroxidasin): implicated via orthology, IEA based on PXDN (Hsa)
